# late endosome to vacuole transport via multivesicular body sorting pathway

Organism: Aspergillus nidulans FGSC A4
Source: Gene Ontology annotations
Aspect: biological process
Evidence codes: IBA biological aspect of ancestor; IEA electronic annotation; IMP mutant phenotype

The directed movement of substances from endosomes to vacuoles by a pathway in which molecules are sorted into multivesicular bodies, which then fuse with the vacuole.

Genes annotated directly (3):
- ANIA_00255 (uncharacterized protein): involved in, IBA; IEA
- ANIA_05632 (putative SNF7 family protein (Cta1)): involved in, IBA; IEA
- ANIA_09396 (protein didB): acts upstream of or within, IMP PMID:20362686

Genes annotated directly: involved in, IEA (5):
- ANIA_03061 (AAA family ATPase VPS4)
- ANIA_05972 (coatomer subunit beta')
- ANIA_06544 (UPF0220 family protein)
- ANIA_06546 (Vps55 family protein)
- hulA

Genes annotated directly: involved in, IBA (4):
ANIA_01365 ANIA_03003 ANIA_07310 snf7

Further genes annotated to more specific terms (11):
- ANIA_00777 (uncharacterized protein)
- ANIA_00831 (SSH4 family protein)
- ANIA_05710 (VHS domain protein)
- ANIA_06898 (ESCRT-III subunit protein DID4)
- ANIA_06920 (ESCRT-III subunit protein VPS24)
- ANIA_07037 (ESCRT-II subunit protein VPS36)
- ANIA_07106 (ESCRT-II subunit protein SNF8)
- ANIA_10129 (ESCRT-I subunit protein VPS28)
- bro1 (putative signal transduction protein BroA)
- hse1
- vps27 (ESCRT-0 subunit protein VPS27)

Identifier: GO:0032511
Synonyms: endosome to vacuole transport via MVB sorting pathway
Parent terms: is a endosome transport via multivesicular body sorting pathway; is a late endosome to vacuole transport
Child terms with annotated genes: protein transport to vacuole involved in ubiquitin-dependent protein catabolic process via the multivesicular body sorting pathway (14)
